Organism: Drosophila melanogaster
Source: Alliance of Genome Resources disease annotations
Evidence codes: IEA electronic annotation

Associated genes (1):
- InR (Insulin-like receptor): marker via orthology, IEA based on IGF1R (Hsa)

Disease: Zollinger-Ellison syndrome
A syndrome that is characterized by the development of a one or more tumors (gastrinoma) in the pancreas, duodenum, or both that secrete excessive levels of gastrin, a hormone that stimulates production of acid by the stomach.
Identifier: DOID:0050782
Parent terms: is a peptic ulcer disease; is a stomach disease; is a Paraneoplastic Endocrine Syndromes; is a Gastrointestinal Neoplasms
